retromer complex binding
Bos taurus, Gene Ontology annotations

Binding to a retromer complex.

Identifier: GO:1905394
Parent terms: is a protein-containing complex binding
Aspect: molecular function
Evidence codes: IBA biological aspect of ancestor; IEA electronic annotation; ISS sequence or structural similarity

Genes annotated directly (6):
- IGF2R (insulin like growth factor 2 receptor): enables, IEA
- M6PR (mannose-6-phosphate receptor, cation dependent): enables, IBA; IEA
- RCSD1 (RCSD domain containing 1): enables, IBA
- SNX3 (sorting nexin 3): enables, ISS
- TBC1D5 (TBC1 domain family member 5): enables, IEA
- WASHC2C (WASH complex subunit 2C): enables, IBA
